Structure: bile canaliculus
Species: Danio rerio
Database: Alliance of Genome Resources curated wild-type expression
Description: Intercellular space surrounded by the basal surface of the hepatocytes that collect bile.
Identifier: ZFA:0005163
Parent terms: is a anatomical entity; is a anatomical space; part of liver
Aspect: zebrafish anatomy

Genes expressed here (1):
- abcb4 (ATP binding cassette subfamily B member 4): (Larval:Day 5, immunohistochemistry) PMID:29091294
